# cellular hyperosmotic response

Organism: Xenopus tropicalis
Source: Gene Ontology annotations
Aspect: biological process
Evidence codes: IBA biological aspect of ancestor

Any process that results in a change in state or activity of a cell (in terms of movement, secretion, enzyme production, gene expression, etc.) as a result of detection of, or exposure to, a hyperosmotic environment, i.e. an environment with a higher concentration of solutes than the organism or cell.

Genes annotated directly (2):
- stk39 (serine/threonine kinase 39): involved in, IBA
- oxsr1 (oxidative stress responsive kinase 1): involved in, IBA

Identifier: GO:0071474
Synonyms: cellular HOG response; cellular hypertonic response; cellular response to hypertonicity
Parent terms: is a hyperosmotic response; is a cellular response to osmotic stress
